CGTH-W-1
Homo sapiens, Harmonizome dataset COSMIC Cell Line Gene Mutation Profiles

Set type: cell line
Association: gene-cell line associations by mutation of gene in cell line
Measurement: gene mutation by data aggregation

Genes (351):
GSDMC, OR5L1, WASHC2A, BACH2, MYOM1, TF, NSD2, CAPN3, TGM7, CHRND, SLC6A5, TTLL12, SH3BP4, EPB41, RPS6KB2, TMEM213, A4GALT, EMILIN2, PPP6R2, BRPF1, TMPRSS15, PDCD4, ACAN, ANKUB1, SNRNP200,
ASIC5, CNTNAP3, ZBTB43, CCT7, FASN, AACS, PFKFB2, DGKE, MFRP, WFDC12, GIMAP8, KCNJ11, VPS13B, RMND5B, ATP12A, AGTPBP1, MIA3, SHANK2, MUC4, CCDC13, COMMD10, CAD, EPHB4, SORCS2, TP53,
PNPT1, CCR5, USF3, CDK5RAP2, LILRA3, SYT10, F8, RMDN2, LAMA2, OVGP1, KLHL13, CIC, ANXA10, FNTA, KLHDC10, CABYR, ZNF70, FAM171A1, NCOA2, ZNF225, ABCA13, PELI1, RBPMS, CNTNAP4, SIGLEC8,
CCL23, TRIM5, PDP2, CIP2A, DNAI1, PRRG3, LRIG1, BSN, ABCC2, CATSPERT, DIP2A, SETDB2, RUNX1T1, COL15A1, CIAO3, KCNB1, VPS50, BTBD6, CHD9, IQGAP2, ZBTB7B, ACCS, SATB2, LRP1B, OR5J2,
CATSPER3, ANKRD53, KIAA0319, ASB1, HAPLN4, MAP3K1, BACE1, SCFD1, SEZ6, CSDE1, HSD3B2, TTI1, SLC35B3, GIMAP5, ZCCHC12, SUPV3L1, PHF20L1, HSH2D, UBR3, IL2RG, LINGO2, DOCK3, MED4, DUXA, NDST2,
SPON2, CCDC33, TLL2, INPP4A, TOGARAM1, SEPTIN7, NLRC5, PLPPR4, INTS4, MMP11, KRT38, SDK1, CXCR2, TPI1, NUDT18, ITGB2, SLC37A4, ABCA5, CYFIP1, TMC4, RGS7, CPS1, SLC18A2, H2BC4, NPBWR2,
ZDHHC19, SERPINA11, VDAC3, HDX, CD248, RRP9, NHERF1, AGAP6, CEACAM5, CD5, DUOX1, ZNF347, DYRK1A, MUC16, SLC1A6, FCF1, ADCY3, CD101, FLG2, NFE2L2, OR6K3, ANKRD36C, TET3, MTMR9, TLN2,
AFF3, OR52R1, SPEN, SYNGAP1, TOGARAM2, RNF6, RIPK4, PHLPP1, DSEL, GAPVD1, TMEM132B, PGAM4, PRPF8, CACHD1, KIDINS220, SPATA31D4, GDA, CFAP44, PIRT, GTF2IRD1, TNFSF13B, DPPA4, ANO2, SLCO5A1, BBS9,
PPY, AKAP6, AFF4, MYCT1, PTPRA, FAM135B, TNRC6A, RPL19, DUSP14, SSH3, SEM1, GFI1B, ERICH6, NUFIP2, ZNF676, AMFR, ATP9B, SYBU, SELENON, USO1, CSGALNACT2, ZMAT1, NCAPH, KCNT2, ZNF616,
LRRC7, CHAT, PGBD3, OR4F15, CFAP43, NEB, VPS13A, NLRX1, HORMAD2, TPO, NUCB2, SLTM, CYP26C1, CORIN, APPBP2, PTPRZ1, RP1L1, PNMA3, ZNF699, SLC4A11, PLEKHM2, LRBA, TG, CECR2, ZSWIM8,
CNTNAP1, PKHD1, PCNX2, ADD1, KIAA0825, SCTR, GLUL, PIKFYVE, TRHDE, PHF3, MRGPRD, CES4A, IRF8, NOX4, GTF3C1, GLRA2, TEX9, TRPM6, KRTAP11-1, SLC27A6, SPATA31D1, LDLRAD1, DYNC2H1, ITPRID2, DHX32,
DDX20, SCFD2, SLC5A4, CLCNKB, MEF2D, CELSR2, MYO7B, SERPINA9, SPTB, KIF27, POLR3A, TSHR, SPDYA, CGN, UNC5A, LRGUK, SLITRK6, FLT3, KIR3DL2, CENPE, LY9, CARS1, SKAP2, KIAA1217, SEMG2,
GALNS, CDK5RAP3, MUC17, ZNF468, TXK, KIR3DL3, CSN3, TNKS, USP28, ZNF318, LAMB4, FLYWCH1, LIPC, HMCN1, ZNF788P, MIGA1, CWF19L2, NDRG2, CATSPERB, GRM7, DTHD1, APOBR, VWA3B, OR10G8, KCTD19,
TNS1, ZNF280A, SFTPD, ZBTB1, CUX1, PPP1R9A, SON, ADAM30, ABCA4, EPHA3, LRRC49, APLP1, NEU2, GPR180, IGF1R, TPSAB1, GPR141, CLCN6, ERBB4, ZNF536, NWD2, SYNE1, FETUB, PRKACG, HIP1R,
LAMA3
